Organism: Homo sapiens
Source: Harmonizome dataset Pathway Commons Protein-Protein Interactions
Set type: interacting protein
Association: protein-protein associations from low-throughput or high-throughput protein-protein interaction data
Measurement: association by data aggregation

Genes (7):
CHRNB2, CHRNB4, CRELD2, CSNK2B, UBQLN1, VSNL1, YWHAH

Set: CHRNA4
cholinergic receptor, nicotinic, alpha 4 (neuronal). This gene encodes a nicotinic acetylcholine receptor, which belongs to a superfamily of ligand-gated ion channels that play a role in fast signal transmission at synapses. These pentameric receptors can bind acetylcholine, which causes an extensive change in conformation that leads to the opening of an ion-conducting channel across the plasma membrane. This protein is an integral membrane receptor subunit that can interact with either nAChR beta-2 or nAChR beta-4 to form a functional receptor. Mutations in this gene cause nocturnal frontal lobe epilepsy type 1. Polymorphisms in this gene that provide protection against nicotine addiction have been described. Alternative splicing results in multiple transcript variants. [provided by RefSeq, Feb 2012] (NCBI Entrez Gene Database, 1137)
Link: http://www.ncbi.nlm.nih.gov/gene/1137
